# positive regulation of transcription of nucleolar large rRNA by RNA polymerase I

Organism: Bos taurus
Source: Gene Ontology annotations
Aspect: biological process
Evidence codes: IBA biological aspect of ancestor; IEA electronic annotation; ISS sequence or structural similarity

Any process that activates or increases the frequency, rate or extent of transcription of nuclear large rRNA mediated by RNA polymerase I.

Genes annotated directly (3):
- NOL11 (nucleolar protein 11): involved in, IEA; ISS
- PWP1 (PWP1 homolog, endonuclein): involved in, IBA; IEA
- SIRT7 (sirtuin 7): involved in, ISS

Genes annotated directly: involved in, IEA (7):
IPPK, MARS1, MTOR, NUCLEOLIN, PIH1D1, SMARCA4, SMARCB1

Identifier: GO:1901838
Synonyms: activation of transcription of nuclear rRNA large Pol I transcript; positive regulation of transcription of nuclear large rRNA transcript from RNA polymerase I promoter; positive regulation of transcription of nuclear rRNA large Pol I transcript; up regulation of transcription of nuclear large rRNA transcript from RNA polymerase I promoter; up regulation of transcription of nuclear rRNA large Pol I transcript; up-regulation of transcription of nuclear large rRNA transcript from RNA polymerase I promoter
Parent terms: is a positive regulation of transcription by RNA polymerase I; is a regulation of transcription of nucleolar large rRNA by RNA polymerase I
Regulates: positively regulates nucleolar large rRNA transcription by RNA polymerase I
